ubiquitin-like protein transferase activity
Candidozyma auris, Gene Ontology annotations

Catalysis of the transfer of a ubiquitin-like from one protein to another via the reaction X-ULP + Y = Y-ULP + X, where both X-ULP and Y-ULP are covalent linkages. ULP represents a ubiquitin-like protein.

Identifier: GO:0019787
Synonyms: small conjugating protein transferase activity
Parent terms: is a aminoacyltransferase activity; is a catalytic activity, acting on a protein
Child terms with annotated genes: ubiquitin-protein transferase activity (41); SUMO transferase activity (2); ubiquitin-like protein conjugating enzyme activity (6); ubiquitin-like protein ligase activity (17)
Aspect: molecular function
Evidence codes: IEA electronic annotation

Genes annotated directly (2):
- B9J08_001201: enables, IEA
- B9J08_004939: enables, IEA

Further genes annotated to more specific terms (43):
CJI97_000742, B9J08_001414, B9J08_000437, RAD18, CJI97_004307, CJI97_001190, B9J08_004508, B9J08_002868, B9J08_002649, CJI97_004482, B9J08_002502, B9J08_000741, CJI97_001189, B9J08_001083, CJI97_003215, B9J08_004307, CJI97_005588, B9J08_002736, UBR2, B9J08_005506, B9J08_004647, B9J08_002341, CJI97_005156, B9J08_004419, B9J08_000113,
B9J08_005477, B9J08_003319, B9J08_004242, B9J08_002278, CJI97_000514, B9J08_003378, B9J08_002749, B9J08_003689, CJI97_005560, CJI97_003647, B9J08_001302, B9J08_002197, CJI97_004184, B9J08_001914, B9J08_003574, B9J08_002369, B9J08_002091, CJI97_001821
